Disease: hypogonadotropic hypogonadism 17 with or without anosmia
Species: Mus musculus
Database: Alliance of Genome Resources disease annotations
Description: A hypogonadotropic hypogonadism that has material basis in heterozygous mutation in the SPRY4 gene on chromosome 5q31, sometimes in association with mutations in other genes.
Identifier: DOID:0090079
Synonyms: HH17; SPRY4-related condition
Parent terms: is a autosomal dominant disease; is a hypogonadotropic hypogonadism; is a Olfaction Disorders
Evidence codes: IEA electronic annotation

Associated genes (1):
- Spry4 (sprouty RTK signaling antagonist 4): implicated via orthology, IEA based on SPRY4 (Hsa)
